Organism: Homo sapiens
Source: Harmonizome dataset HMDB Metabolites of Enzymes
Set type: metabolite
Association: protein-metabolite associations by manual literature curation
Measurement: association by literature curation

Genes (34):
PNLIPRP2, PNPLA3, PNPLA4, MOGAT2, CPT1A, APOB, CD36, LIPC, DGAT2, PLB1, MTTP, MOGAT3, CPT2, PNLIP, APOA1, SLC27A1, LIPE, APOA5, LIPA, MGLL, LIPF, APOC3, PNLIPRP1, P4HB, CEL,
APOA4, DGAT1, MOGAT1, CETP, APOE, CES1, CPT1B, LPL, LIPG

Gene set: TG(16:1(9Z)/o-18:0/20:3n6)
Link: http://www.hmdb.ca/metabolites/HMDB49061
